Relations of Homo sapiens PLAAT3 in MSigDB transcription factor motif sets, through Pathway Commons

PLAAT3 has its expression controlled by REPIN1; SREBF1; TCF3.